Organism: Homo sapiens
Source: Harmonizome dataset HMDB Metabolites of Enzymes
Set type: metabolite
Association: protein-metabolite associations by manual literature curation
Measurement: association by literature curation

Genes (34):
- APOA1 (apolipoprotein A1)
- APOA4 (apolipoprotein A4)
- APOA5 (apolipoprotein A5)
- APOB (apolipoprotein B)
- APOC3 (apolipoprotein C3)
- APOE (apolipoprotein E)
- CD36 (CD36 molecule (CD36 blood group))
- CEL (carboxyl ester lipase)
- CES1 (carboxylesterase 1)
- CETP (cholesteryl ester transfer protein)
- CPT1A (carnitine palmitoyltransferase 1A)
- CPT1B (carnitine palmitoyltransferase 1B)
- CPT2 (carnitine palmitoyltransferase 2)
- DGAT1 (diacylglycerol O-acyltransferase 1)
- DGAT2 (diacylglycerol O-acyltransferase 2)
- LIPA (lipase A, lysosomal acid type)
- LIPC (lipase C, hepatic type)
- LIPE (lipase E, hormone sensitive type)
- LIPF (lipase F, gastric type)
- LIPG (lipase G, endothelial type)
- LPL (lipoprotein lipase)
- MGLL (monoglyceride lipase)
- MOGAT1 (monoacylglycerol O-acyltransferase 1)
- MOGAT2 (monoacylglycerol O-acyltransferase 2)
- MOGAT3 (monoacylglycerol O-acyltransferase 3)
- MTTP (microsomal triglyceride transfer protein)
- P4HB (prolyl 4-hydroxylase subunit beta)
- PLB1 (phospholipase B1)
- PNLIP (pancreatic lipase)
- PNLIPRP1 (pancreatic lipase related protein 1)
- PNLIPRP2 (pancreatic lipase related protein 2 (gene/pseudogene))
- PNPLA3 (patatin like domain 3, 1-acylglycerol-3-phosphate O-acyltransferase)
- PNPLA4 (patatin like domain 4, phospholipase and triacylglycerol lipase)
- SLC27A1 (solute carrier family 27 member 1)

Set: TG(24:1(15Z)/22:0/18:3(9Z,12Z,15Z))
Link: http://www.hmdb.ca/metabolites/HMDB52006
